# glycerate kinase activity

Organism: Danio rerio
Source: Gene Ontology annotations
Aspect: molecular function
Evidence codes: IBA biological aspect of ancestor; IEA electronic annotation; ISS sequence or structural similarity

Catalysis of the reaction: D-glycerate + ATP = 3-phospho-D-glycerate + ADP + 2 H+.

Genes annotated directly (1):
- glyctk (glycerate kinase): enables, IEA; ISS; IBA

Identifier: GO:0008887
Parent terms: is a kinase activity; is a phosphotransferase activity, alcohol group as acceptor
